Organism: Homo sapiens
Source: ChEA3 tissue library, heart
Content: genes co-expressed with the factor in samples of this tissue

Co-expressed genes (300):
ZNF518A, CASP8AP2, PARGP1, IQCH, ZNF550, BMS1P4, PRIM2, BRI3BP, NFATC3, AC092835.2, KCNJ13, BMS1P2, RP11-815J4.6, HSD3BP5, RP11-507M3.1, RP1-274L7.4, HAPSTR1, CC2D2B, SCAMP1, AC002429.5, DGCR5, SUGT1, SUGT1P3, RP11-206L10.8, ZNF512,
BMS1P7, TPTE2P2, CCDC200, RP11-295P9.13, RP11-177B4.1, TAS2R12P, ALG1L2, VDAC1P8, RP11-497H16.7, MRPS31P4, PARG, GNRHR, CEP164P1, FXYD2, TPTE2P6, GHRL, INSL6, KLRA1P, DNAAF4, ANOS2P, ATP6V0D2, RP11-553K23.2, YTHDF3, LINC00674, IQANK1,
ANKRD18DP, KRT18P60, UBXN8, SPINK7, RSU1P3, RP11-834C11.7, RP11-27I1.4, OR2C3, ACKR5, ACMSD, CFAP47, AC006116.20, RPSAP41, ZFAT, MEI4, SMURF2P1, BMS1P17, SCN1A, NKAPP1, CDR1, RP11-113D6.10, KRTAP5-11, OR7E126P, RP11-353N4.5, PRSS51,
FAM135B, CTD-2116N17.1, ANKRD20A5P, SLC24A4, RP11-495P10.10, RP11-551L14.8, RPL23AP2, GPR79P, AC004381.8, MKRN3, RPL23AP34, UGT2B7, SHISAL2A, TAT, CTD-2547E10.6, DCP1A, RBBP4P2, ENPP7P4, OR2A1, AC009120.3, RP11-407P15.1, RP11-403I13.4, CTD-2666L21.1, PGBD4P3, ATP13A4,
HNRNPA1P7, TEX21P, PA2G4P4, AC016582.2, ULK4P2, SEPTIN14P19, CYP4F11, OR52H2P, GLUD1P2, PKD1L3, HLA-L, HSD3B1, DPYS, RP13-33H18.1, SPTLC1P1, VPS11, RP11-848G14.2, CTC-295J13.3, RP11-100G15.12, MBL1P, HMGB1P35, LRTM3, STPG4, BCORP1, AKR1C8,
RP11-795F19.5, RP11-84A14.6, ERLEC1P1, ZC3H10, HSD17B13, DMBT1, C4BPA, C20orf204, PPP1R42, GUCY2C, STRIP1, FAM91A3P, RP11-885B4.2, RP11-506K19.1, ALG10, GOLGA8M, XX-FW81066F1.2, GS1-114I9.3, OR5BK1P, RP11-382B18.5, RP11-123K3.4, ULK4P3, SMG1P6, ZNF839P1, SCGB1A1,
BP-2171C21.2, PAX9, RP11-50E11.2, HSFY2, PLGLB2, CCDC179, RP11-303G3.6, RP11-343C2.7, ADAM20P1, AC130709.1, RP11-848P1.9, ACOT6, UGT1A6, BMS1P22, DEFB109B, CCDC196, RP11-472I20.5, KRT13, SAA2-SAA4, AF011889.5, INHCAP, SRD5A2, PPP1R2P1, FAM25A, HCG22,
ZBTB32, RP3-465N24.5, ZNF883, KRT4, UGT2A3, PDZK1P1, AC000095.12, RP11-330M2.4, SRP54-AS1, ATP13A5, SCEL, RRN3P2, WEE2, RP11-262H14.11, F11, KIZ, RP11-346J10.2, MGAM2, AQP2, CTD-2285G11.1, SAA4, ACSM4, RP11-403I13.9, PPP1R2, Z97634.3,
CTD-2313N18.7, LGALS17A, FLVCR2, PFN1P3, H2BP1, BMS1P21, RPS21P4, MIPEPP3, CYP4A26P, PTPRVP, RP11-343C2.9, RP11-755J8.1, CYP4F2, MRPL35P3, AC093642.5, RP11-69H7.2, DEFB109D, NR2E3, MISFA, BAGE2, FAM238A, RPL23AP18, RP1-283E3.4, RP4-614O4.11, TAOK1,
SNX18P26, KRT6C, RP11-213G2.1, RP11-248C1.3, HCG27, KRT5, FAM25BP, MT1DP, GJA9, TMED6, XXBAC-BPG181B23.6, RNASE3, RPL23AP53, CH17-385C13.2, RPL13AP6, TEX12, ENO4, MUC5B, DFFBP1, AC010642.2, AC213203.1, AGAP13P, ALDH3B2, KRT6A, SMIM2,
ATE1OSP, NYAP2, RP11-274B21.13, FAM187B2P, ESRRAP2, ULK4P1, SYNJ2BP-COX16, DEFB109A, RP11-1036E20.7, C3orf85, RP11-73B2.6, ZCCHC18, RP11-157L3.6, BMS1P3, AC018804.6, PDE4DIPP4, SPDYE18, RP11-204M4.2, RNF186, UGT2B10, RP5-937E21.8, TMEM238L, RP11-23J9.6, ZNF705A, AP002884.2,
SFTA3, UHRF2P1, LY6D, LASP1NB, SIGLEC22P, AP005242.1, AC007389.1, RP11-17M15.2, ZP3RP, ST3GAL1P1, CH17-478G19.2, REP15, OR6U2P, MUC22, FAM3D, RP1, DRC11L, TRGV1, RP11-403P17.5, RP5-1173I20.1, AC007283.4, SPINK13, RP11-184J23.2, RP11-15B24.3, HNRNPCP2

Transcription factor: ZNF718 (zinc finger protein 718)
